microRNA set: G protein-coupled UDP receptor activity (GO:0045029)
Species: Homo sapiens
Database: miEAA, GO Annotations indirect mature

microRNAs (8):
- hsa-miR-4515
- hsa-miR-1288-3p
- hsa-miR-6760-3p
- hsa-miR-4740-5p
- hsa-miR-1269b
- hsa-miR-1269a
- hsa-miR-26b-5p
- hsa-miR-3120-5p
